GO term: DNA (cytosine-5-)-methyltransferase activity
Species: Arabidopsis thaliana
Database: Gene Ontology annotations
Description: Catalysis of the reaction: a 2'-deoxycytidine in DNA + S-adenosyl-L-methionine = a 5-methyl-2'-deoxycytidine in DNA + H+ + S-adenosyl-L-homocysteine.
Identifier: GO:0003886
Parent terms: is a S-adenosylmethionine-dependent methyltransferase activity; is a DNA-methyltransferase activity
Child terms with annotated genes: DNA (cytosine-5-)-methyltransferase activity, acting on CpN substrates (1)
Aspect: molecular function
Evidence codes: IBA biological aspect of ancestor; IEA electronic annotation; IMP mutant phenotype

Genes annotated directly (3):
- DRM1 (domains rearranged methylase 1): enables, IMP PMID:12151602; IEA; IBA
- CMT2 (chromomethylase 2): enables, IMP PMID:25503602; IEA; IBA
- CMT3 (chromomethylase 3): enables, IMP PMID:11459824; IMP PMID:37334828; IEA; IBA

Genes annotated directly: enables, IEA; IBA (6):
AT4G08990, CMT1, DMT2, DRM2, MEE57, MET1
